# cyclin b1-cdk1 complex

Organism: Homo sapiens
Source: Harmonizome dataset COMPARTMENTS Text-mining Protein Localization Evidence Scores
Set type: cellular component
Association: protein-cellular component associations from automated text-mining of biomedical literature
Measurement: association by text-mining

A protein complex consisting of cyclin B1 and cyclin-dependent kinase 1 (CDK1). Cyclins are characterized by periodicity in protein abundance throughout the cell cycle. Cyclin-dependent kinases represent a family of serine/threonine protein kinases that become active upon binding to a cyclin regulatory partner. (Gene Ontology, GO_0097125)

Genes (36):
- CCNB1 (cyclin B1)
- CDK1 (cyclin dependent kinase 1)
- MPHOSPH8 (M-phase phosphoprotein 8)
- WEE1 (WEE1 G2 checkpoint kinase)
- AUNIP (aurora kinase A and ninein interacting protein)
- MASTL (microtubule associated serine/threonine kinase like)
- CCNA2 (cyclin A2)
- ODAD3 (outer dynein arm docking complex subunit 3)
- CDC25C (cell division cycle 25C)
- CHEK1 (checkpoint kinase 1)
- ZC3HC1 (zinc finger C3HC-type containing 1)
- CDC25A (cell division cycle 25A)
- TSPYL2 (TSPY like 2)
- CDC25B (cell division cycle 25B)
- CDC20 (cell division cycle 20)
- CC2D1A (coiled-coil and C2 domain containing 1A)
- CDC27 (cell division cycle 27)
- CDK7 (cyclin dependent kinase 7)
- FBXO43 (F-box protein 43)
- PLK1 (polo like kinase 1)
- PSMB5 (proteasome 20S subunit beta 5)
- PTTG1 (PTTG1 regulator of sister chromatid separation, securin)
- ESPL1 (extra spindle pole bodies like 1, separase)
- AJUBA (ajuba LIM protein)
- BTG2 (BTG anti-proliferation factor 2)
- PSMD14 (proteasome 26S subunit, non-ATPase 14)
- ATM (ATM serine/threonine kinase)
- CDK2 (cyclin dependent kinase 2)
- AK6 (adenylate kinase 6)
- CCNB2 (cyclin B2)
- PDPK1 (3-phosphoinositide dependent protein kinase 1)
- CDKN1A (cyclin dependent kinase inhibitor 1A)
- CIB1 (calcium and integrin binding 1)
- GLI1 (GLI family zinc finger 1)
- SKP2 (S-phase kinase associated protein 2)
- DNM1L (dynamin 1L)
